L-Citrulline
Homo sapiens, Harmonizome dataset DrugBank Drug Targets

The L-enantiomer of citrulline. (Chemical Entities of Biological Interest Ontology, CHEBI_16349)

Link: http://www.drugbank.ca/drugs/DB00155
Set type: drug
Association: protein-drug associations by manual literature curation
Measurement: association by literature curation

Genes (12):
PADI3, DDAH1, PADI6, ASS1, DDAH2, NOS1, NOS2, PADI4, PADI2, PADI1, OTC, NOS3
